GO term: mitotic recombination
Species: Xenopus tropicalis
Database: Gene Ontology annotations
Description: The exchange, reciprocal or nonreciprocal, of genetic material between one DNA molecule and a homologous DNA region that occurs during mitotic cell cycles.
Identifier: GO:0006312
Parent terms: is a DNA recombination
Child terms with annotated genes: telomere maintenance via recombination (3); resolution of mitotic recombination intermediates (1)
Aspect: biological process
Evidence codes: IBA biological aspect of ancestor

Genes annotated directly: involved in, IBA (8):
msh3, ercc4, dmc1, rad52, leprotl1, msh2, rad51, ercc1

Further genes annotated to more specific terms (3):
- rad50 (RAD50 homolog, double strand break repair protein)
- tep1 (telomerase associated protein 1)
- xrcc3 (X-ray repair complementing defective repair in Chinese hamster cells 3)
